# regulation of Ras protein signal transduction (GO:0046578)

Organism: Mus musculus
Source: miEAA, GO Annotations indirect mature

microRNAs (4):
mmu-miR-1264-3p mmu-miR-324-3p mmu-miR-340-5p mmu-miR-466l-3p
